Organism: Xenopus laevis
Source: Gene Ontology annotations
Aspect: molecular function
Evidence codes: IEA electronic annotation

Genes annotated directly (2):
- amy2a.L: enables, IEA
- amy2b.S: enables, IEA

GO term: amylase activity
Catalysis of the hydrolysis of amylose or an amylose derivative.
Identifier: GO:0016160
Parent terms: is a hydrolase activity, hydrolyzing O-glycosyl compounds
Child terms with annotated genes: alpha-amylase activity (2)
